CAPS (Homo sapiens): relations recorded in curated interaction databases

CAPS interacts with CDH1 (BioGRID) [PMID 25468996]; DDX39A (BioGRID) [PMID 32393512]; DLGAP5 (BioGRID) [PMID 33961781]; EZH2 (BioGRID) [PMID 36517590]; FOXO1 (BioGRID) [PMID 36964488]; HTRA4 (IntAct/BioGRID) [PMID 31470122]; IGSF8 (BioGRID) [PMID 33961781]; PRNP (BioGRID) [PMID 29791485]; TBC1D28 (BioGRID) [PMID 33961781]; TUBA1A (BioGRID) [PMID 33961781]; TUBA1C (BioGRID) [PMID 33961781]; TUBA4A (BioGRID) [PMID 33961781]; TUBAL3 (BioGRID) [PMID 33961781]; TUBB (BioGRID) [PMID 33961781]; TUBB1 (BioGRID) [PMID 33961781]; TUBB2A (BioGRID) [PMID 33961781]; TUBB2B (IntAct/BioGRID) [PMID 26186194, 28514442, 33961781]; TUBB3 (BioGRID) [PMID 33961781]; TUBB4A (BioGRID) [PMID 33961781]; TUBB4B (BioGRID) [PMID 33961781]; TUBB6 (BioGRID) [PMID 33961781]; TUBB8 (BioGRID) [PMID 33961781]; ZC2HC1A (BioGRID) [PMID 33961781]; ZC2HC1B (BioGRID) [PMID 33961781].